GO term: heterotrimeric G-protein complex assembly
Species: Bos taurus
Database: Gene Ontology annotations
Description: The aggregation, arrangement and bonding together of a set of components to form a heterotrimeric G-protein complex.
Identifier: GO:1902605
Synonyms: heterotrimeric G-protein complex formation
Parent terms: is a protein-containing complex assembly
Aspect: biological process
Evidence codes: IBA biological aspect of ancestor

Genes annotated directly (1):
- PDCL (phosducin like): involved in, IBA
